PEX16
Homo sapiens, miEAA, NPInter mature

microRNAs (6):
hsa-miR-10a-3p, hsa-miR-193b-3p, hsa-miR-216a-3p, hsa-miR-328-3p, hsa-miR-485-3p, hsa-miR-6884-5p
